Transcription factor: ZNF860 (zinc finger protein 860)
Species: Homo sapiens
Database: ChEA3, ARCHS4 co-expression library
Content: the 300 genes whose expression follows the factor's most closely across public RNA-seq samples

Co-expressed genes (300):
IGHV3OR16-11, IGHV3OR16-10, TBC1D3P6, DUXAP8, OR56B1, TUBB8P11, OSBPL10, MS4A1, FCRL1, FCRL2, EIF4E, CSNK1A1, FCRLA, YBX3P1, LSM12, CD19, RALGPS2, TOR1AIP2, BANK1, ACOXL, SCG5, TMEM156, LIN7C, GEMIN8P3, NIBAN3,
SNX29P2, LCLAT1, CD79B, CHGB, SEC22B, PRELID3B, PLPP5, NUCB1, SKIL, PEMT, TMEM33, CDCP1, TLK1, PPP1CB, ZFP42, MORF4L1, REEP3, PRDX3, SLC30A8, RIN2, DAB1, IGLJ2, AEBP2, TOM1L1, FCRL5,
OCLN, FAM111B, TTR, TERF1, PAFAH1B2, MAP7D1, DCAF13, MIER1, TSPYL1, IGLV1-44, NANOG, ZFAND4, RAB21, PLEKHF2, MRPL42, RUBCNL, NAA20, PAWR, GRHL2, KCNAB2, SYNJ2BP, PPP6R3, CALM3, TMEM259, TPD52,
TVP23B, SCGN, PAK1IP1, GNB1, PRKACA, ELL3, RAB5C, MTND4LP19, MRPL39, BLK, ATP6V0C, ARHGEF2, THAP5, TXLNA, PLEKHM2, CDC42BPA, FAM174B, AP1M2, PCSK2, PSMA3, GCG, PDS5B, ANXA8, ZNF969P, SRPRB,
PPP1R12C, NAA15, L1TD1, GRINA, BAG6, SNX2, KCNMB2, SNRPN, OMA1, ABHD17A, SIRPA, DNAJC3, SET, CACUL1, CLLU1, CIC, ZNF358, ZFX, CD79A, ZNF93, AFF3, EIF2S1, ESRP1, SRP9, BAG4,
MXD4, PIP5K1C, CRIPTO, ATN1, FBRS, MAN2B1, SCG2, DNM2, HSP90AB1, ANXA6, TM4SF4, GNAI2, CYSTM1, SBF1, MEF2D, CARMIL1, SSR4, PRRC2A, FOXB2, SAR1A, THUMPD1, CNR2, THAP6, CNOT9, CD81,
GLB1L3, ISL1, MTAP, HTRA4, SYNGR4, SRSF6, MLLT1, SLC39A9, ANXA8L1, CACNB2, CIRBP, MEGF8, SUN2, SINHCAF, SLC66A2, GCNT2, CHP1, TLE5, DNAJC12, COA1, AP1S3, RFX6, ADD1, SMIM14, UBE4A,
MAPK1IP1L, HNRNPUL2, TMEM209, CTDNEP1, CHMP4B, INO80D, DNAJC16, BCL10, ATXN7L3, TMEM41B, MTPAP, USP44, TBL1XR1, RRP15, MYO9B, BTBD2, ZNF28, RNF187, CXADR, PDCD10, POLR3G, ACAP3, MYL12B, GDI1, SDF4,
MGAT1, RGPD5, PI4KA, NUP88, ZMIZ1, HNRNPA1L2, UPF1, KCTD6, RALY, DGCR2, CLCN7, ANKEF1, TARS2P1, ATP6V1D, MYO18A, TBKBP1, GSTO2, SREBF2, HELLS, YWHAZ, PATJ, NELFB, LRP1, PTEN, PALS2,
LMF2, SKP1, SKI, ZC3H7B, PKN1, PFKL, DGKZ, SORBS3, FAM76A, CCNC, CSTF1, PBX2, HNRNPUL1, NUDT19, SSR1, RAB25, SPATA6L, NFIX, CAMTA2, QRSL1, SH3BP5L, TMEM167A, LRP3, CPE, ARHGDIA,
PGGT1B, SAR1B, KPNA6, FAM168B, QTRT2, SZRD1, SERTM1, PPP6R1, ANXA3, ZYX, NPM1, STK11, SLC9C1, PSMD12, TCL1A, ABHD12B, CLPTM1, ERO1B, UBA6, EFCAB6, MAPK8IP3, SLC22A25, TCF23, ZDHHC15, SCG3,
BCAS2, CCDC169, ZNF761, MSH2, PNPLA6, SYT14, FXYD2, EEF1E1, SRRM2, VSIG10, PER2, TIPIN, STRN4, CSE1L, NUP35, ASB4, C1QTNF9, TP53BP1, GTF2H2C, GSK3A, ARFGEF3, CD46, PSMD11, PRKCSH, ZNF865
